Organism: Homo sapiens
Source: DisGeNET, all sources
Class: Mental or Behavioral Dysfunction

Score 0.3 or more (115):
SLC6A4, DRD2, FAAH, GRM5, NPY, ADARB2, ATP1B1, CDH13, CFTR, CHRM2, CHRNA5, CNR1, CYP2D6, DDX1, DNAH8, DOCK1, DSCAM, EHHADH, ETV6, FHIT, GRIA4, GRIK2, GRM7, INSR, AFF3,
ABLIM1, MSRA, MYO6, NRCAM, OPRD1, OPRM1, PBX1, PDE1C, PMAIP1, PRKCE, PRKCH, QSOX1, RAD51B, SLC10A2, SLC22A3, EIPR1, CSRP3, BCAR3, MKNK1, PRPF4, PIWIL1, NRXN3, AKAP7, CXCL14, CHD1L,
SLK, FARP1, PATJ, ABCC4, KLF12, PLA2R1, LIMCH1, SAMD4A, XPO6, FKBP15, SYNE1, RHBDD3, TIAM2, FAM184B, CTNNA3, CD274, NME7, POLR1D, SLC45A2, MPC1, CHCHD3, APPL2, CCDC91, PACS1, FRMD4A,
WDR11, PARVA, MYO5C, TENM2, GBA3, XYLT1, CSMD1, CDCP1, PCDH15, FAM184A, ZNF385D, TTC21B, THSD4, SEMA6D, CSRNP3, ZNF606, FHOD3, COLEC12, LRMDA, RTL6, HYCC1, AGBL4, ZNF804A, CADPS2, SLC2A13,
XKR4, CSMD3, ANO4, BPIFA2, MACROD2, MPP7, SPMIP5, LDLRAD3, OR51E1, C19orf18, ZNF366, CERS6, HSPA12A, TMPRSS7, C5orf63

Score below 0.1, mostly text-mined (81):
GRIA1, BDNF, NR3C1, IL6, POMC, AVP, CHRNA3, CRH, GRIN2A, GRIN2B, HCRT, HTR2A, IL1B, MTHFR, ATXN2, TPH1, DTNBP1, TPH2, ASIC1, APOE, ARSD, ATP1A2, BTK, CD38, CD40,
CORT, CREB1, CUX1, CYP2A7, DBI, ACE, DRD4, ELK3, FMR1, MTOR, GCG, HDC, NRG1, HIF1A, HNMT, HOXD13, HSD11B2, HTR1A, TNC, KCNMA1, LEP, LRP2, MPO, NFKB1, NFKB2,
OAS3, PMEL, SLC1A1, TCF4, THY1, ULK1, DEGS1, ARHGEF7, SART3, MGLL, TPX2, POGZ, MCF2L, PRPF31, SND1, ASCC1, WAC, NBAS, GPR88, NLGN3, GNB1L, SEMA6A, EP400, POLR1HASP, ASCC2,
EBPL, CEP89, SLC26A8, SLC16A10, NPS, H3P40

Disease: Drug habituation
UMLS: C0013170
